Organism: Homo sapiens
Source: Harmonizome dataset GO Cellular Component Annotations 2015 (part 3 of 3)
Set type: cellular component

Genes, continued:
RAPGEF6, RAPSN, RARG, RARRES1, RASA1, RASA2, RASA3, RASA4, RASAL1, RASAL2, RASAL3, RASGRF2, RASGRP1, RASGRP2, RASGRP3, RBSN, RCE1, RDH10, RDH11, RDH14, RDH16, RDH5, RDH8, RDX, RECK,
REEP1, REEP2, REEP3, REEP4, REEP5, REEP6, RELL1, RELL2, RELT, REPS1, RER1, RET, RETREG1, RETREG2, RETREG3, RETSAT, RFNG, RFT1, RFTN1, RGMA, RGMB, RGPD8, RGR, RGS11, RGS14,
RGS19, RGS2, RGS6, RGS7, RGS9, RGS9BP, RGSL1, RHAG, RHBDD1, RHBDD2, RHBDD3, RHBDF1, RHBDF2, RHBDL1, RHBDL2, RHBDL3, RHBG, RHCE, RHCG, RHD, RHEB, RHEX, RHO, RHOH, RHOQ,
RHOT1, RHOT2, RIC1, RIC3, RIGI, RIMS1, RIMS2, RIMS4, RINT1, RIPK1, RIPOR2, RMDN2, RMDN3, RMP64, RNASEK, RNF103, RNF112, RNF121, RNF122, RNF128, RNF13, RNF130, RNF133, RNF139, RNF144A,
RNF144B, RNF145, RNF148, RNF149, RNF150, RNF152, RNF167, RNF170, RNF175, RNF180, RNF182, RNF183, RNF185, RNF186, RNF19A, RNF19B, RNF215, RNF217, RNF222, RNF223, RNF24, RNF26, RNF31, RNF43, RNF5,
RNFT1, RNFT2, ROBO1, ROBO2, ROBO3, ROBO4, ROM1, ROMO1, ROR1, ROR2, ROS1, RP2, RP9, RPH3A, RPN1, RPN2, RPP38-DT, RPRM, RPRML, RPS3, RRAGA, RRAGB, RRAGC, RRAGD, RRBP1,
RRH, RRP12, RS1, RSAD2, RTCB, RTL1, RTN1, RTN2, RTN3, RTN4, RTN4R, RTN4RL1, RTN4RL2, RTP1, RTP2, RTP3, RTP4, RTP5, RUSC1, RUSF1, RXFP1, RXFP2, RXFP3, RXFP4, RXYLT1,
RYK, RYR1, RYR2, RYR3, S100A10, S100A6, S100G, S100P, S1PR1, S1PR2, S1PR3, S1PR4, S1PR5, SACM1L, SAMD8, SAMM50, SAR1B, SARAF, SARM1, SAYSD1, SBF1, SC5D, SCAI, SCAMP1, SCAMP2,
SCAMP3, SCAMP4, SCAMP5, SCAP, SCARA3, SCARA5, SCARB1, SCARB2, SCARF1, SCARF2, SCD, SCD5, SCFD1, SCIMP, SCLT1, SCN10A, SCN11A, SCN1A, SCN1B, SCN2A, SCN2B, SCN3A, SCN3B, SCN4A, SCN4B,
SCN5A, SCN7A, SCN8A, SCN9A, SCNN1A, SCNN1B, SCNN1D, SCNN1G, SCRIB, SCTR, SCUBE1, SCYL1, SDC1, SDC2, SDC3, SDC4, SDCBP, SDHA, SDHB, SDHC, SDHD, SDK1, SDK2, SDR16C5, SDR42E1,
SEC11A, SEC11C, SEC13, SEC14L1, SEC14L2, SEC14L3, SEC14L4, SEC14L5, SEC14L6, SEC16A, SEC16B, SEC22A, SEC22B, SEC22C, SEC23A, SEC23B, SEC24A, SEC24B, SEC24C, SEC24D, SEC31A, SEC31B, SEC61A1, SEC61A2, SEC61B,
SEC61G, SEC62, SEC63, SECTM1, SEH1L, SEL1L, SEL1L2, SEL1L3, SELE, SELENOI, SELENOK, SELENON, SELENOS, SELL, SELP, SELPLG, SEMA4A, SEMA4C, SEMA4D, SEMA4F, SEMA4G, SEMA5A, SEMA5B, SEMA6A, SEMA6B,
SEMA6C, SEMA6D, SEMA7A, SENP2, SEPTIN2, SEPTIN7, SERAC1, SERINC1, SERINC2, SERINC3, SERINC4, SERINC5, SERP1, SERP2, SERPINA5, SERPINE2, SERTM1, SESTD1, SEZ6, SEZ6L, SEZ6L2, SFRP1, SFRP2, SFRP4, SFRP5,
SFT2D1, SFT2D2, SFT2D3, SFXN1, SFXN2, SFXN3, SFXN4, SFXN5, SGCA, SGCB, SGCD, SGCE, SGCG, SGCZ, SGIP1, SGK1, SGMS1, SGMS2, SGPL1, SGPP1, SGPP2, SH2D5, SH3BP4, SH3YL1, SHANK1,
SHANK2, SHANK3, SHC1, SHC4, SHH, SHISA2, SHISA3, SHISA4, SHISA5, SHISA6, SHISA7, SHISA8, SHISA9, SHISAL1, SHISAL2A, SHISAL2B, SHROOM2, SHROOM3, SHROOM4, SI, SIDT1, SIDT2, SIGIRR, SIGLEC1, SIGLEC10,
SIGLEC11, SIGLEC12, SIGLEC14, SIGLEC15, SIGLEC5, SIGLEC6, SIGLEC7, SIGLEC8, SIGLEC9, SIGLECL1, SIGMAR1, SIPA1L1, SIRAL2, SIRPA, SIRPB1, SIRPB2, SIRPG, SIT1, SLAMF1, SLAMF6, SLAMF7, SLAMF8, SLAMF9, SLC10A1, SLC10A2,
SLC10A3, SLC10A4, SLC10A5, SLC10A6, SLC10A7, SLC11A1, SLC11A2, SLC12A1, SLC12A2, SLC12A3, SLC12A4, SLC12A5, SLC12A6, SLC12A7, SLC12A8, SLC12A9, SLC13A1, SLC13A2, SLC13A3, SLC13A4, SLC13A5, SLC14A1, SLC14A2, SLC15A1, SLC15A2,
SLC15A3, SLC15A4, SLC15A5, SLC16A1, SLC16A10, SLC16A11, SLC16A12, SLC16A13, SLC16A14, SLC16A2, SLC16A3, SLC16A4, SLC16A5, SLC16A6, SLC16A7, SLC16A8, SLC16A9, SLC17A1, SLC17A2, SLC17A3, SLC17A4, SLC17A5, SLC17A6, SLC17A7, SLC17A8,
SLC17A9, SLC18A1, SLC18A2, SLC18A3, SLC18B1, SLC19A1, SLC19A2, SLC19A3, SLC1A1, SLC1A2, SLC1A3, SLC1A4, SLC1A5, SLC1A6, SLC1A7, SLC20A1, SLC20A2, SLC22A1, SLC22A10, SLC22A11, SLC22A12, SLC22A13, SLC22A14, SLC22A15, SLC22A16,
SLC22A17, SLC22A2, SLC22A20P, SLC22A23, SLC22A24, SLC22A25, SLC22A3, SLC22A4, SLC22A5, SLC22A6, SLC22A7, SLC22A8, SLC22A9, SLC23A1, SLC23A2, SLC23A3, SLC24A1, SLC24A2, SLC24A3, SLC24A4, SLC24A5, SLC25A1, SLC25A10, SLC25A11, SLC25A12,
SLC25A13, SLC25A14, SLC25A15, SLC25A16, SLC25A17, SLC25A18, SLC25A19, SLC25A2, SLC25A20, SLC25A21, SLC25A22, SLC25A23, SLC25A24, SLC25A25, SLC25A26, SLC25A27, SLC25A28, SLC25A29, SLC25A3, SLC25A30, SLC25A31, SLC25A32, SLC25A33, SLC25A34, SLC25A35,
SLC25A36, SLC25A37, SLC25A38, SLC25A39, SLC25A4, SLC25A40, SLC25A41, SLC25A42, SLC25A43, SLC25A44, SLC25A45, SLC25A46, SLC25A47, SLC25A48, SLC25A5, SLC25A51, SLC25A52, SLC25A53, SLC25A6, SLC26A1, SLC26A10P, SLC26A11, SLC26A2, SLC26A3, SLC26A4,
SLC26A5, SLC26A6, SLC26A7, SLC26A8, SLC26A9, SLC27A1, SLC27A2, SLC27A3, SLC27A4, SLC27A5, SLC27A6, SLC28A1, SLC28A2, SLC28A3, SLC29A1, SLC29A2, SLC29A3, SLC29A4, SLC2A1, SLC2A10, SLC2A11, SLC2A12, SLC2A13, SLC2A14, SLC2A2,
SLC2A3, SLC2A4, SLC2A5, SLC2A6, SLC2A7, SLC2A8, SLC2A9, SLC30A1, SLC30A10, SLC30A2, SLC30A3, SLC30A4, SLC30A5, SLC30A6, SLC30A7, SLC30A8, SLC30A9, SLC31A1, SLC31A2, SLC32A1, SLC33A1, SLC33A2, SLC34A1, SLC34A2, SLC34A3,
SLC35A1, SLC35A2, SLC35A3, SLC35A4, SLC35A5, SLC35B1, SLC35B2, SLC35B3, SLC35B4, SLC35C1, SLC35D1, SLC35D2, SLC35D3, SLC35D4, SLC35E1, SLC35E2A, SLC35E2B, SLC35E3, SLC35E4, SLC35F1, SLC35F2, SLC35F3, SLC35F4, SLC35F5, SLC35F6,
SLC35G1, SLC35G2, SLC35G3, SLC35G4, SLC35G5, SLC35G6, SLC35H1, SLC36A1, SLC36A2, SLC36A3, SLC36A4, SLC37A1, SLC37A2, SLC37A3, SLC37A4, SLC38A1, SLC38A10, SLC38A11, SLC38A12, SLC38A2, SLC38A3, SLC38A4, SLC38A5, SLC38A6, SLC38A7,
SLC38A8, SLC38A9, SLC39A1, SLC39A10, SLC39A11, SLC39A12, SLC39A13, SLC39A14, SLC39A2, SLC39A3, SLC39A4, SLC39A5, SLC39A6, SLC39A7, SLC39A8, SLC39A9, SLC3A1, SLC3A2, SLC40A1, SLC41A1, SLC41A2, SLC41A3, SLC43A1, SLC43A2, SLC43A3,
SLC44A1, SLC44A2, SLC44A3, SLC44A4, SLC44A5, SLC45A2, SLC45A3, SLC45A4, SLC46A1, SLC46A2, SLC46A3, SLC47A1, SLC47A2, SLC48A1, SLC49A3, SLC49A4, SLC4A1, SLC4A10, SLC4A11, SLC4A2, SLC4A3, SLC4A4, SLC4A5, SLC4A7, SLC4A8,
SLC4A9, SLC50A1, SLC51A, SLC51B, SLC52A1, SLC52A2, SLC52A3, SLC5A1, SLC5A10, SLC5A11, SLC5A12, SLC5A2, SLC5A4, SLC5A5, SLC5A6, SLC5A7, SLC5A8, SLC5A9, SLC60A1, SLC60A2, SLC61A1, SLC66A1, SLC66A2, SLC66A3, SLC67A1,
SLC67A2, SLC68A1, SLC6A1, SLC6A11, SLC6A12, SLC6A13, SLC6A14, SLC6A15, SLC6A16, SLC6A17, SLC6A18, SLC6A19, SLC6A2, SLC6A20, SLC6A3, SLC6A4, SLC6A5, SLC6A6, SLC6A7, SLC6A8, SLC6A9, SLC71A1, SLC71A2, SLC75A1, SLC7A1,
SLC7A10, SLC7A11, SLC7A13, SLC7A14, SLC7A2, SLC7A3, SLC7A4, SLC7A5, SLC7A6, SLC7A7, SLC7A8, SLC7A9, SLC8A1, SLC8A2, SLC8A3, SLC8B1, SLC9A1, SLC9A2, SLC9A3, SLC9A4, SLC9A5, SLC9A6, SLC9A7, SLC9A8, SLC9A9,
SLC9B1, SLC9B2, SLC9C1, SLC9C2, SLC9D1, SLCO1A2, SLCO1B1, SLCO1B3, SLCO1B7, SLCO1C1, SLCO2A1, SLCO2B1, SLCO3A1, SLCO4A1, SLCO4C1, SLCO5A1, SLCO6A1, SLFN12L, SLITRK1, SLITRK2, SLITRK3, SLITRK4, SLITRK5, SLITRK6, SLMAP,
SLN, SMAD1, SMAD5, SMAD7, SMAGP, SMCO1, SMCO2, SMCO3, SMCO4, SMDT1, SMIM1, SMIM10, SMIM11, SMIM12, SMIM13, SMIM14, SMIM15, SMIM17, SMIM18, SMIM19, SMIM2, SMIM20, SMIM21, SMIM22, SMIM24,
SMIM3, SMIM5, SMIM7, SMIM8, SMIM9, SMLR1, SMO, SMPD2, SMPD4, SMURF2, SNAP23, SNAP25, SNAP29, SNAP47, SNAP91, SNCA, SNCAIP, SNF8, SNN, SNORC, SNPH, SNTA1, SNTB1, SNTB2, SNTG1,
SNTG2, SNUPN, SNX1, SNX10, SNX11, SNX12, SNX14, SNX16, SNX18, SNX2, SNX27, SNX3, SNX30, SNX32, SNX33, SNX4, SNX5, SNX6, SNX7, SNX8, SNX9, SOAT1, SOAT2, SOCS6, SORBS1,
SORCS1, SORCS2, SORCS3, SORL1, SORT1, SOX10, SPACA1, SPACA3, SPACA4, SPAG4, SPAG9, SPAM1, SPAST, SPATA13, SPATA25, SPATA31A3, SPATA31A5, SPATA31A6, SPATA31A7, SPATA31C1, SPATA31C2, SPATA31D1, SPATA31D3, SPATA31D4, SPATA31E1,
SPATA31F1, SPATA31J1, SPATA9, SPCS1, SPCS2, SPCS3, SPEM1, SPEM2, SPG11, SPG7, SPINK5, SPINT2, SPNS1, SPNS2, SPNS3, SPPL2A, SPPL2B, SPPL2C, SPPL3, SPRED1, SPRN, SPRY2, SPRY4, SPTA1, SPTAN1,
SPTB, SPTBN1, SPTBN2, SPTBN5, SPTLC1, SPTLC2, SPTLC3, SPTSSA, SPTSSB, SQLE, SRC, SRCIN1, SRD5A1, SRD5A2, SRD5A3, SREBF1, SREBF2, SRGAP2, SRI, SRMS, SRP9, SRPRA, SRPRB, SRPX2, SSMEM1,
SSPN, SSR1, SSR2, SSR3, SSR4, SSTR1, SSTR2, SSTR3, SSTR4, SSTR5, ST14, ST3GAL1, ST3GAL2, ST3GAL3, ST3GAL4, ST3GAL5, ST3GAL6, ST6GAL1, ST6GAL2, ST6GALNAC1, ST6GALNAC2, ST6GALNAC3, ST6GALNAC4, ST6GALNAC5, ST6GALNAC6,
ST7, ST7L, ST8SIA1, ST8SIA2, ST8SIA3, ST8SIA4, ST8SIA5, ST8SIA6, STAB1, STAB2, STAR, STARD3, STARD3NL, STAT6, STBD1, STC1, STEAP1, STEAP1B, STEAP2, STEAP3, STEAP4, STIM1, STIM2, STIMATE, STING1,
STK26, STK39, STOM, STOML1, STOML2, STOML3, STON2, STRA6, STRN, STS, STT3A, STT3B, STUM, STX10, STX11, STX12, STX16, STX17, STX18, STX19, STX1A, STX1B, STX2, STX3, STX4,
STX5, STX6, STX7, STX8, STXBP2, STXBP3, STXBP5, STXBP5L, STXBP6, STYK1, SUCNR1, SUCO, SULF1, SUMO1, SUN1, SUN2, SUN3, SUN5, SURF1, SURF4, SUSD1, SUSD2, SUSD3, SUSD4, SUSD5,
SUSD6, SV2A, SV2B, SV2C, SVIP, SVOP, SVOPL, SYBU, SYDE1, SYK, SYNDIG1, SYNDIG1L, SYNE1, SYNE2, SYNE3, SYNE4, SYNGAP1, SYNGR1, SYNGR2, SYNGR3, SYNGR4, SYNJ1, SYNJ2BP, SYNPO, SYNPR,
SYNRG, SYP, SYPL1, SYPL2, SYS1, SYT1, SYT10, SYT11, SYT12, SYT13, SYT14, SYT2, SYT3, SYT4, SYT5, SYT6, SYT7, SYT8, SYT9, SYTL1, SYTL2, SYTL3, SYTL4, SYVN1, TAAR1,
TAAR2, TAAR5, TAAR6, TAAR8, TAAR9, TACR1, TACR2, TACR3, TACSTD2, TAFA5, TAFAZZIN, TAMALIN, TAMM41, TANC1, TANGO6, TAOK2, TAP1, TAP2, TAPBP, TAPBPL, TAPT1, TARM1, TAS1R1, TAS1R2, TAS1R3,
TAS2R1, TAS2R10, TAS2R13, TAS2R14, TAS2R16, TAS2R19, TAS2R20, TAS2R3, TAS2R30, TAS2R31, TAS2R38, TAS2R39, TAS2R4, TAS2R40, TAS2R41, TAS2R43, TAS2R46, TAS2R5, TAS2R50, TAS2R60, TAS2R7, TAS2R8, TAS2R9, TBC1D10C, TBC1D20,
TBC1D5, TBC1D9B, TBCD, TBL2, TBXA2R, TBXAS1, TCIRG1, TCP11, TCTA, TCTN2, TCTN3, TEC, TECPR1, TECR, TECRL, TECTA, TECTB, TEDDM1, TEK, TENM1, TENM3, TENM4, TESC, TESPA1, TEX10,
TEX101, TEX2, TEX261, TEX29, TEX38, TF, TFPI, TFR2, TFRC, TGFA, TGFB3, TGFBR1, TGFBR2, TGFBR3, TGFBR3L, TGM1, TGM2, TGM3, TGOLN2, TH, THBD, THBS1, THEM4, THSD1, THSD7A,
THY1, TIAM1, TIE1, TIGIT, TIMD4, TIMM10, TIMM17A, TIMM17B, TIMM21, TIMM22, TIMM23, TIMM50, TIMMDC1, TIRAP, TJP1, TJP3, TLCD1, TLCD2, TLCD3A, TLCD3B, TLCD4, TLCD4-RWDD3, TLCD5, TLN1, TLR1,
TLR10, TLR2, TLR3, TLR4, TLR5, TLR6, TLR7, TLR8, TLR9, TM2D1, TM2D2, TM2D3, TM4SF1, TM4SF18, TM4SF19, TM4SF20, TM4SF4, TM4SF5, TM6SF1, TM6SF2, TM7SF2, TM7SF3, TM9SF1, TM9SF2, TM9SF3,
TM9SF4, TMBIM1, TMBIM4, TMBIM6, TMC1, TMC2, TMC3, TMC4, TMC5, TMC6, TMC7, TMC8, TMCC1, TMCC2, TMCC3, TMCO1, TMCO2, TMCO4, TMCO5A, TMCO6, TMED1, TMED10, TMED2, TMED3, TMED4,
TMED5, TMED6, TMED8, TMED9, TMEFF2, TMEM100, TMEM101, TMEM102, TMEM105, TMEM106A, TMEM106B, TMEM106C, TMEM107, TMEM108, TMEM109, TMEM11, TMEM114, TMEM115, TMEM116, TMEM117, TMEM119, TMEM120A, TMEM120B, TMEM121, TMEM123,
TMEM125, TMEM126A, TMEM126B, TMEM127, TMEM128, TMEM129, TMEM130, TMEM131, TMEM131L, TMEM132A, TMEM132B, TMEM132C, TMEM132D, TMEM132E, TMEM134, TMEM135, TMEM138, TMEM139, TMEM140, TMEM141, TMEM143, TMEM144, TMEM145, TMEM147, TMEM14A,
TMEM14B, TMEM14C, TMEM14EP, TMEM150A, TMEM150B, TMEM150C, TMEM151A, TMEM151B, TMEM154, TMEM156, TMEM158, TMEM160, TMEM161A, TMEM161B, TMEM163, TMEM164, TMEM165, TMEM167A, TMEM167B, TMEM168, TMEM169, TMEM17, TMEM170A, TMEM170B, TMEM171,
TMEM174, TMEM175, TMEM176A, TMEM176B, TMEM177, TMEM178A, TMEM178B, TMEM179, TMEM179B, TMEM18, TMEM181, TMEM182, TMEM183A, TMEM183BP, TMEM184A, TMEM184B, TMEM184C, TMEM185A, TMEM185B, TMEM186, TMEM187, TMEM190, TMEM192, TMEM196, TMEM198,
TMEM200A, TMEM200B, TMEM200C, TMEM201, TMEM202, TMEM203, TMEM204, TMEM205, TMEM207, TMEM208, TMEM209, TMEM210, TMEM212, TMEM213, TMEM214, TMEM215, TMEM216, TMEM217, TMEM218, TMEM219, TMEM220, TMEM221, TMEM222, TMEM223, TMEM225,
TMEM229A, TMEM229B, TMEM230, TMEM231, TMEM232, TMEM233, TMEM234, TMEM235, TMEM236, TMEM237, TMEM238, TMEM239, TMEM240, TMEM242, TMEM243, TMEM244, TMEM245, TMEM247, TMEM248, TMEM25, TMEM250, TMEM252, TMEM253, TMEM254, TMEM255A,
TMEM255B, TMEM256, TMEM258, TMEM259, TMEM26, TMEM260, TMEM263, TMEM266, TMEM267, TMEM268, TMEM270, TMEM273, TMEM278, TMEM31, TMEM33, TMEM35A, TMEM35B, TMEM37, TMEM38A, TMEM38B, TMEM39A, TMEM39B, TMEM40, TMEM41A, TMEM41B,
TMEM42, TMEM43, TMEM44, TMEM45A, TMEM45B, TMEM47, TMEM50A, TMEM50B, TMEM51, TMEM52, TMEM52B, TMEM53, TMEM54, TMEM59, TMEM59L, TMEM60, TMEM61, TMEM62, TMEM63A, TMEM63B, TMEM63C, TMEM64, TMEM65, TMEM67, TMEM68,
TMEM69, TMEM70, TMEM71, TMEM72, TMEM74, TMEM74B, TMEM79, TMEM80, TMEM81, TMEM82, TMEM86A, TMEM86B, TMEM87A, TMEM87B, TMEM88, TMEM89, TMEM8B, TMEM9, TMEM91, TMEM92, TMEM94, TMEM95, TMEM97, TMEM98, TMEM9B,
TMIE, TMIGD1, TMIGD2, TMPPE, TMPRSS11A, TMPRSS11B, TMPRSS11D, TMPRSS11E, TMPRSS11F, TMPRSS12, TMPRSS13, TMPRSS15, TMPRSS2, TMPRSS3, TMPRSS4, TMPRSS5, TMPRSS6, TMPRSS7, TMPRSS9, TMTC1, TMTC2, TMTC3, TMTC4, TMUB1, TMUB2,
TMX1, TMX2, TMX3, TMX4, TNF, TNFRSF10A, TNFRSF10B, TNFRSF10C, TNFRSF10D, TNFRSF11A, TNFRSF12A, TNFRSF13B, TNFRSF13C, TNFRSF14, TNFRSF17, TNFRSF18, TNFRSF19, TNFRSF1A, TNFRSF1B, TNFRSF21, TNFRSF25, TNFRSF4, TNFRSF8, TNFRSF9, TNFSF10,
TNFSF11, TNFSF13, TNFSF13B, TNFSF14, TNFSF15, TNFSF18, TNFSF4, TNFSF8, TNFSF9, TNIK, TNK1, TNK2, TNKS, TNMD, TNR, TOLLIP, TOMM20, TOMM20L, TOMM22, TOMM34, TOMM40, TOMM40L, TOMM5, TOMM6, TOMM7,
TOMM70, TOR1A, TOR1AIP1, TOR1AIP2, TOR4A, TP53I11, TP53I13, TPBG, TPBGL, TPCN1, TPCN2, TPM1, TPO, TPR, TPRA1, TPSG1, TPST1, TPST2, TPTE, TPTE2, TRABD2A, TRABD2B, TRADD, TRAF2, TRAF3,
TRAF3IP3, TRAF5, TRAF6, TRAM1, TRAM1L1, TRAM2, TRAPPC10, TRARG1, TRAT1, TRDN, TREH, TREM1, TREM2, TREML1, TREML2, TREX1, TRHDE, TRHR, TRIL, TRIM13, TRIM27, TRIM59, TRIP10, TRIP11, TRIP6,
TRIQK, TRO, TRPA1, TRPC1, TRPC3, TRPC4, TRPC5, TRPC6, TRPC7, TRPM1, TRPM2, TRPM3, TRPM4, TRPM5, TRPM6, TRPM7, TRPM8, TRPV1, TRPV2, TRPV3, TRPV4, TRPV5, TRPV6, TSBP1, TSC2,
TSG101, TSHR, TSNARE1, TSPAN1, TSPAN10, TSPAN11, TSPAN12, TSPAN13, TSPAN14, TSPAN15, TSPAN16, TSPAN17, TSPAN18, TSPAN19, TSPAN2, TSPAN3, TSPAN31, TSPAN32, TSPAN33, TSPAN4, TSPAN5, TSPAN6, TSPAN7, TSPAN8, TSPAN9,
TSPEAR, TSPO, TSPO2, TTC8, TTC9B, TTYH1, TTYH2, TTYH3, TUSC3, TVP23A, TVP23B, TWF1, TXK, TXNDC11, TXNDC15, TYK2, TYR, TYRO3, TYROBP, TYRP1, UBA1, UBAC2, UBAP1, UBE2J1, UBE2J2,
UBIAD1, UBQLN4, UBR3, UBR4, UBXN1, UBXN4, UBXN7, UBXN8, UCHL1, UCP1, UCP2, UCP3, UFL1, UGCG, UGT1A1, UGT1A10, UGT1A3, UGT1A4, UGT1A5, UGT1A6, UGT1A7, UGT1A8, UGT1A9, UGT2A3, UGT2B10,
UGT2B11, UGT2B15, UGT2B17, UGT2B28, UGT2B4, UGT2B7, UGT3A1, UGT3A2, UGT8, ULBP1, ULBP2, ULBP3, ULK1, UMOD, UMODL1, UNC13A, UNC13C, UNC50, UNC5A, UNC5B, UNC5C, UNC5CL, UNC5D, UNC79, UNC80,
UNC93A, UNC93B1, UPK1A, UPK1B, UPK2, UPK3A, UPK3B, UQCC3, UQCC4, UQCC5, UQCR10, UQCR11, UQCRB, UQCRC1, UQCRC2, UQCRFS1, UQCRH, UQCRQ, USE1, USH2A, USP17L2, USP19, USP30, USP8, UST,
UTRN, UTS2R, UXS1, VAC14, VAMP1, VAMP2, VAMP3, VAMP4, VAMP5, VAMP7, VAMP8, VANGL1, VANGL2, VAPA, VAPB, VASN, VASP, VAT1, VCAM1, VCP, VDAC1, VDAC2, VDAC3, VEZT, VIPAS39,
VIPR1, VIPR2, VKORC1, VKORC1L1, VLDLR, VMA12, VMA21, VMP1, VN1R1, VN1R2, VN1R4, VN1R5, VNN1, VNN2, VNN3P, VOPP1, VPS11, VPS13A, VPS13C, VPS13D, VPS16, VPS18, VPS25, VPS26A, VPS26B,
VPS28, VPS29, VPS33A, VPS33B, VPS35, VPS35L, VPS37A, VPS37B, VPS37C, VPS37D, VPS39, VPS41, VPS45, VPS4A, VPS51, VRK2, VSIG1, VSIG10, VSIG10L, VSIG2, VSIG4, VSIR, VSTM1, VSTM2B, VSTM4,
VSTM5, VTCN1, VTI1A, VTI1B, VTN, VWC2, VWC2L, VWF, WASHC2C, WBP1L, WDFY3, WDFY4, WDPCP, WDR11, WDR45, WDR45B, WDR83OS, WFS1, WHRN, WIPI1, WIPI2, WLS, WSCD1, WSCD2, WWC1,
XBP1, XCR1, XG, XK, XKR3, XKR4, XKR5, XKR6, XKR7, XKR8, XKR9, XKRX, XKRY, XPNPEP2, XPO1, XPO7, XPOT, XPR1, XXYLT1, XYLT1, XYLT2, YES1, YIF1A, YIF1B, YIPF1,
YIPF2, YIPF3, YIPF4, YIPF5, YIPF6, YIPF7, YKT6, YME1L1, YWHAH-AS1, ZACN, ZAN, ZAP70, ZBED8L, ZC4H2, ZDHHC1, ZDHHC11, ZDHHC11B, ZDHHC12, ZDHHC13, ZDHHC14, ZDHHC15, ZDHHC16, ZDHHC17, ZDHHC18, ZDHHC19,
ZDHHC2, ZDHHC20, ZDHHC21, ZDHHC22, ZDHHC23, ZDHHC24, ZDHHC3, ZDHHC4, ZDHHC5, ZDHHC6, ZDHHC7, ZDHHC8, ZDHHC9, ZFPL1, ZFYVE1, ZFYVE27, ZGRF1, ZMPSTE24, ZNF219, ZNRF2, ZNRF3, ZNRF4, ZP1, ZP2, ZP3,
ZP4, ZPLD1, ZW10, ZYX

Gene set: membrane part
Any constituent part of a membrane, a double layer of lipid molecules that encloses all cells, and, in eukaryotes, many organelles; may be a single or double lipid bilayer; also includes associated proteins. (Gene Ontology, GO_0044425)
Link: http://amigo.geneontology.org/amigo/term/GO:0044425
